regulation of gastric acid secretion
Homo sapiens, Gene Ontology annotations

Any process that modulates the rate frequency or extent of gastric secretion. Gastric secretion is the regulated release of gastric acid (hydrochloric acid) by parietal or oxyntic cells during digestion.

Identifier: GO:0060453
Parent terms: is a regulation of digestive system process; is a regulation of secretion
Regulates: regulates gastric acid secretion
Child terms with annotated genes: negative regulation of gastric acid secretion (4); regulation of gastrin-induced gastric acid secretion (1)
Aspect: biological process
Evidence codes: IEA electronic annotation; ISS sequence or structural similarity

Genes annotated directly (2):
- HIP1R (huntingtin interacting protein 1 related): involved in, IEA
- KCNQ1 (potassium voltage-gated channel subfamily Q member 1): involved in, ISS; IEA

Further genes annotated to more specific terms (4):
- NMU (neuromedin U)
- TFF2 (trefoil factor 2)
- SCT (secretin)
- PTGER3 (prostaglandin E receptor 3)
